GO term: cellular detoxification of cadmium ion
Species: Candida parapsilosis CDC317
Database: Gene Ontology annotations
Description: Any process that reduces or removes the toxicity of cadmium cations in a cell. These include transport of cadmium cations away from sensitive areas and to compartments or complexes whose purpose is sequestration.
Identifier: GO:0098849
Parent terms: is a detoxification of cadmium ion; is a cellular detoxification of metal ion; part of cellular response to cadmium ion
Aspect: biological process
Evidence codes: IEA electronic annotation

Genes annotated directly (3):
- CPAR2_212100 (Zn(2+) transporter): acts upstream of or within, IEA
- GSH2 (glutathione synthase): acts upstream of or within, IEA
- YCF1 (ATP-binding cassette glutathione S-conjugate transporter): acts upstream of or within, IEA
